Organism: Homo sapiens
Source: Human Reference Atlas ASCT+B tables
Organ: kidney
References: PMID:31249312, PMCID:PMC6597610; https://doi.org/10.1038/s41467-019-10861-2; https://doi.org/10.1172/jci.insight.133267

Gene markers (3):
CCL4, CCL5, GZMA

Protein markers (2):
- CD3
- CD8A (CD8 subunit alpha)

Cell type: Cytotoxic T Cell, kidney
Located in: Interstitium
